Transcription factor: CEJ1 (AT3G50260) (part 5 of 5)
Species: Arabidopsis thaliana
Database: AGRIS AtRegNet

DAP-seq targets, PMID 27203113, continued:
AT1G74910, AT5G56260, AT2G18480, FLA18, AT5G13260, HSP17.4, AT2G42520, AT1G26921, LACS6, CAT9, AT1G67510, AT4G25660, SAG29, AT5G18210, AT1G67540, AT3G48800, AT3G01880, AT3G19550, AT5G27930, AT5G41850, AT3G04990, AT1G31850, SCAB1, CYP708A2, WRKY45,
LACS1, AT5G24940, AT3G52030, AT5G13590, AT1G20740, GASA5, dNK, AT3G14710, AT2G11510, FAR1, AT2G19650, CRK34, AT4G32780, CYSA, AT4G29276, AT5G04250, AT2G27060, AT1G72500, AT5G26350, AT5G43240, AT3G49190, BB, GPP1, AT5G55350, AT2G28130,
AT5G26600, AT5G26582, AT4G25290, AT4G22560, AT4G13955, AT2G20920, NAGS2, AT2G17972, AT5G16860, AT5G19840, CGR3, FLU, AT3G14820, AT3G50790, MIR396b, MGP4, AT1G06148, AT1G68350, AT1G49490, AT3G31425, AT5G12850, PRA1.E, AT1G61730, AT3G48120, AT5G28919,
AT3G07890, AT3G14320, AT3G30710, PDE334, EOL1, AT1G78830, AT5G06440, MGP1, AT4G02733, ACBP2, AT2G22230, AT2G44410, HOL2, AT3G47210, PMEPCRA, At1g78690p, AT3G07270, AT2G41550, AT1G06002, CER3, AT5G02860, CLE20, CAMS1, UBQ7, RAN3,
AT4G14280, AT1G74390, AT2G06906, BKI1, DGK7, AT1G19190, AT2G27180, ABO6, AT1G09520, AT4G28000, HA6, AT4G11950, AT4G37920, AT1G15140, NGA2, AT1G09460, XYP1, AT4G23090, LOX1, AT1G35430, MAKR5, ANT, AT1G50659, RP2, AT1G60290,
AT1G77122, AT1G71180, AT1G03270, AT3G54510, AT2G44130, AT5G35605, PSBY, AT2G03000, CRU3, ABCA9, SNC1, AT3G06770, SUS1, AT1G55590, LUP1, ARI6, GID1C, PUB23, BOR5, DRT102, AT1G20970, AT3G18777, AT3G01490, AT1G26450, HSP23.6-MITO,
AT3G49140, AT2G19440, AT2G43870, AT1G69140, DRB2, AT3G23770, AT3G02242, AT4G23540, RBL, NAC062, AT4G04480, SAC3B, AT4G05540, APL2, SCAR2, AT3G22810, PUM20, AT4G33960, AT3G13660, AT3G48860, AT1G75190, HSFA7A, AT4G39675, AT1G33320, ARF17,
UMAMIT11, AT1G77765, AT1G19320, AT4G00905, ENODL8, HEN4, AT1G68568, AT2G21180, AT2G40765, BLI, ZIP12, AT3G59860, AT5G42250, PIP3, HAT3, AT4G28790, RbcX1, PAL1, AT1G69587, AT2G21630, AT1G22890, SNRK2.3, AT1G29720, AT3G26235, AT3G61680,
AT4G24760, SDH2-1, FH6, AT5G49320, HPL1, AT2G45720, AT5G18540, AT5G59070, PIP, AT1G60840, AT1G20823, AT3G56260, KAI2, RIC7, AT3G52460, AT1G18265, AT4G22320, NATA1, KCS11, AT1G24110, AT1G11905, GAD2, SPA3, AT5G54661, AT1G70360,
LARP6b, THX, AT3G25716, PAO1, AT1G26240, GolS10, AT1G63100, AT3G18250, AT5G42060, AT3G26990, LGT9, AT3G45245, EXPA10, AT3G57120, AT5G11070, QWRF2, AT2G44800, AT3G53010, AT4G38260, AT4G32060, DiT2.2, AT1G63840, AT3G18282, AT5G15940, AT1G52191,
AT5G45190, AT5G38314, RER1, AT3G19070, AT1G32410, PUP2, EFE, ATML1, AT3G62840, AT1G34160, ATDUF1, AT3G03080, EMB3123, AT2G03972, AT5G02530, AT3G27473, AT1G02305, OTP43, GSTF6, AT5G27700, ATS3, NAC076, AZG1, PAI2, AT3G21030,
AT5G62760, AT2G42990, CAT2, AT1G75800, AT1G11970, AT5G09570, ABCB14, AT5G59616, PYR1, CSLE1, AT5G65950, AT5G45580, AT2G29930, ZFP8, AT1G74680, AXR3, AREB3, AT4G14200, AT5G07730, AT1G72790, AT2G43850, AT4G23330, AT2G36895, AT3G06455, AT4G39170,
MAKR2, AT3G18190, NRS/ER, EB1B, AT3G22490, AT1G55260, AT5G13830, VPS35C, AT5G40348, ABCC5, AT4G28380, AT5G27410, DD18, RAB6A, PGL5, GH9B13, AT3G01142, AT1G72010, GPAT6, AT2G36090, AT1G53635, CLH1, AT5G58790, MSI2, GH3.1,
SOT12, AT4G33980, BLH1, AT4G07965, AT2G38590, AT5G35970, AT4G23205, AT1G53815, AT5G47480, AT1G14890, AT4G12005, ATG18C, AT3G27610, AT5G22340, AT2G19940, AT5G53486, AT5G19850, MYB80, NUA, TBL32, PP2-A13, AT1G23880, ACA2, AT1G69980, CYP71B22,
AT4G15450, AT5G12940, AT3G28310, AT5G04440, AT2G04795, AT3G06610, AT2G21840, MGT10, WOX12, NSI, AT2G20780, AT5G12110, DRT101, BRH1, AT5G10920, AT4G30090, AT1G29090, AT2G24615, scpl21, AT5G49600, STN8, HCHIB, AT5G09560, AT3G50120, AT2G45434,
AT3G46310, AT5G59840, AT2G13274, AT59, AT3G44091, MAN5, LUP5, GRF3, NRT1.6, AT4G35380, AT2G39415, Cpn60beta2, YUC1, AT2G23321, AT1G49740, BZO2H1, AT2G29000, APS1, ckl12, AT5G48430, AT2G33705, CYP71B7, SOB3, AT1G35610, ZIP1,
AT2G42920, PTAC15, THI2.1, AT5G45480, HVA22C, AT-HF, AT4G24820, KCO5, AT5G15610, CYCD3;3, AT4G09587, AT5G23680, ORP3B, AT2G38152, AT1G57550, AT2G13422, RPS9, AT5G45275, AT1G58040, AT5G11416, AT1G07220, AT2G13830, AT5G67640, PP2-A15, BXL1,
OBE2, AT3G42660, BRG1, DEG7, AT4G31340, AT4G14661, AT5G57200, AT5G17070, AOC3, AT3G05858, SUN1, ABCG7, AT5G16100, PBD2, ELF7, MYB85, AT2G04220, DES1, AT5G53260, AT1G19160, AT3G61870, AT5G11840, NRPB7, BAS, AT1G64500,
AT1G68440, emb1379, AT3G07540, AT5G49710, ABCC14, AT4G19829, AT1G54740, PAD3, AT3G06035, CEV1, PTP1, GGPS4, AT5G03900, DEG3, AT1G08170, GC1, CRF5, CSLD4, AT5G41290, AT4G05430, AT1G79060, AT1G80130, ARR11, AT1G53163, IQD23,
AT1G16870, OPT1, ELIP1, AT4G20362, AT2G04770, ABCI20, AT5G43150, RGP2, AT1G79529, CRF12, AHL1, MIPS2, AT3G11591, AT1G76800, AT2G28085, AT5G16220, AT5G65400, AT1G36050, AT2G17280, SOB5, EMB3119, AT2G01820, NTRC, AT1G23440, AT1G78620,
AT1G77780, AT3G21600, ATHM3, AT1G62520, AT1G63420, AT4G12680, AT4G19240, AT4G16200, AT2G26390, COL4, TAG1, AT2G16080, AT2G34190, AT4G17950, PDE345, WDR55, GATA29, AT1G45163, AT1G19310, PG2, AT3G19663, XCP2, AT3G23175, SP1L2, WRKY75,
AGP25, NF-YB10, AT4G12180, AT1G26800, AT4G00585, BASS2, AT2G27310, ELF5, BGAL16, DRH1, AT2G42955, NF-YC13, SR34, UGT87A2, CYP77A9, AT2G10405, AT3G05250, OEP37, AT3G28700, ELI3-1, PHR2, AT4G35110, AT5G04885, AT3G01740, KT2,
AT2G22960, AT4G00390, AT1G26160, AT1G50380, AT3G28010, PERK2, AT5G59540, MIR169l, AT1G35625, AT3G09385, AT5G61330, AT1G65180, AT4G21620, AT5G06360, AT4G08867, AT1G60200, C4H, AT2G04570, SULTR3;5, LTO1, LGO, ABCB18, ARF16, ALE1, VPS2.1,
SUC9, AT1G05380, EIF3A, AGP5, PUB38, NF-YB4, AT3G06970, BBX15, AT4G22265, AT1G53633, AT5G18260, AT3G11740, GRP5, OPT6, AT2G39520, AT3G15548, IBR10, ERF6, RLM3, RHA3A, GMI1, AT4G25707, ATRBP45C, AT5G41760, BZIP17,
AT4G31110, AT4G40070, AT2G36670, CRT1b, AT4G17990, AOX2, AT3G14172, MAX2, UNE18, WIH1, AT5G49370, GSL04, GA2OX6, AT2G30930, AT3G22415, AT5G39020, sks12, AT5G48710, PTR1, AT3G46710, RTFL12, AT2G42220, AT1G61475, FSD1, AT4G20030,
AT1G06170, DET2, AT5G48560, AT5G44350, AT1G13608, AT2G20835, BZR1, ABI1, AT1G76250, AT4G01730, AT2G45710, AT5G63087, PDF1B, OTP86, PTR4, CCD8, AT2G27260, UGT73B3, AT3G47070, AT3G58510, RACK1C_AT, AT1G11820, TCH4, AT1G45110, TK1b,
EMB2730, RTV1, AT1G66430, AT4G03340, AT5G50010, AT4G40045, AT1G69150, AT4G34265, EMB1270, AT1G16840, ABCB1, AT4G11430, SWAP70, AT3G51090, AT5G24352, HB18, AT5G52970, AT2G18560, sks8, AT1G20990, PUB17, AT1G08390, AT1G79420, AT5G54585, AT2G37960,
AT3G22961, AT1G43666, AT5G13917, DHAR1, AT5G01215, EMB3143, AT1G05330, LPA1, AT3G07830, AT2G22180, OPT8, EIF2, AT5G01030, AT2G21500, ABCG27, AT4G24060, EMB2770, AT5G43530, AT3G29800, HB30, AT2G26690, AT2G45520, VPS46.1, RPA1A, ICME-LIKE1,
AT1G20280, AT2G02023, YSL6, AT5G03700, AT4G05460, AT3G62950, AT3G02200, AT2G21550, AT3G28155, ARA-2, MYB28, HCF107, AT4G25730, CYP77A4, AT4G14260, AT1G19140, AT1G22480, TRFL5, MEE40, AT2G45700, IMPA-1, AT1G76965, ARAC5, cpHsc70-2, TBL42,
CYP81D3, AT2G32240, AT1G12470, AT1G79630, AT2G41130, AT2G36040, IQD3, SNF7.1, emb2731, EMB2769, PDX2, AT5G44600, PRF3, AT1G21520, ATL4, CSLA10, AST91, AT3G61900, 4CL5, AT4G29980, AT1G62820, AT5G16235, LOH1, GH3.17, AT4G38040,
AT2G03565, TSPO, SWEET9, AT5G12000, AT3G48450, AT5G23920, AT1G62780, NAC028, NUDX25, AT1G54930, MLO9, SQE3, AT2G35570, AT4G39952, AT3G25727, AT5G08460, Nek7, FLA12, Hop2, AT5G22200, ATOEP16-4, AT2G21235, CHC1, AT2G14690, LBA1,
NRPA1, AT5G23170, AT5G09976, PMSR2, MAP18, AT2G30150, RFC3, PR5K, AT2G25370, AT5G15750, AT3G46160, HAL3A, DWF4, AT4G29490, AT3G53730, AT5G19090, DJ1F, AT5G55210, AT5G25425, AT4G11290, AT5G12920, SEC5B, AT1G14970, AT4G30040, AT4G32915,
AT1G71700, AT3G09410, AT5G17930, AT1G48860, AT5G16890, AT4G11790, AT5G17270, AT1G02650, AT5G19050, COBL5, AT2G32600, ZFP2, AT5G60080, NSH3, AT4G39960, IAA13, AT3G50010, AT5G52050, AAT, TPS10, AT3G12345, AT5G59170, PHT1;4, AS2, SAM-2,
AUG2, AAP7, FCA, AT3G53040, AT3G02620, HSC70-1, AT2G42300, RAP2.6, AT5G06380, AT4G03823, AT3G50270, TBL5, RFR1, AT4G32924, AT3G60540, CML37, LAC11, AT3G07080, AMY3, AT3G20790, AT1G62835, AT4G14190, AT5G44568, AT2G28140, AT3G18773,
AT4G20230, AT3G44755, KTI1, BCA4, PNG1, AT5G22050, AT1G62970, AT1G03260, AT1G13350, AT5G13100, SPX1, AT2G36710, QWRF9, AT1G79160, AT1G50660, AT5G39570, AT5G66790, DIR5, AT5G39000, AT2G05770, LSP1, AT1G02813, PIP5K5, AT2G41231, SIR,
EID1, RABA3, TBL7, AT1G66630, AT2G10602, FAD3, AT2G47895, AT4G24130, AT3G22080, UBC37, AT3G19508, SCP2, NF-YB12, AT3G57380, ZIP5, AT5G37383, AT5G24640, AT1G12810, AT4G29310, AT4G22485, PK1B, CIPK3, AT5G38610, AT3G53640, AT1G05070,
KDR, AT3G42950, FP3, AT2G25625, AT2G19340, RAPTOR1, FER1, CYP705A20, AT3G04890, AT1G77260, AT2G17695, AT1G67460, AT1G22200, AT1G20150, AT1G36640, SS1, AT4G01985, AT1G15370, TET7, BGL2, PERK1, AT1G43765, AT3G28005, CB5-C, NRPB11,
mMDH2, BPS1, TMM, AT3G49645, AT1G16650, DGR2, AT2G24650, AT1G14180, AT4G13265, GPDHC1, AT5G02180, GSTU16, AT1G06840, AT1G24265, NPSN13, AT1G72210, ATOBGM, AT5G49960, AT1G09880, AT4G13440, AT3G19030, AGP12, AT4G32600, AT1G79070, AT4G08455,
CPK5, AT2G40530, AT1G47885, AAP6, AT1G49870, CYP81D5, AT2G37730, AT2G32580, AT1G36320, AT5G45410, AT3G21781, ABCI21, AT4G08800, WRKY61, AT5G51920, AT4G39838, VND7, MTM2, MYB3R-3, LysoPL2, CBF1, FLA7, AT1G78230, AT2G38710, KNU,
AT1G41870, AT4G13100, SCPL34, AT2G22335, AT4G24530, AT5G48570, WRKY11, IP5PII, EXO70D1, RHON1, AT1G48698, SMT2, STP14, AT3G54200, GALS2, SHOT1, PERK15, TIM13, ML4, AT4G35510, AT5G01175, AT3G45700, LAC3, GLDH, CDF1,
MMH-1, AT1G43387, DCI1, RanBPM, AT4G35400, AT2G37000, BPM1, AT3G61700, AT5G19430, AT3G17580, AT5G19257, AT3G17120, GSL12, AT1G29715, AT1G53640, H2AXA, PATL1, AT1G55880, AT3G22850, RRG, AT1G55928, AT2G33550, AT3G05280, FIP1, AT4G10230,
JAZ1, TPPB, AT4G19191, AT1G80440, AT4G27240, AT4G18000, AT3G16175, AT1G54790, AT2G13290, AT1G31720, GGT2, AT1G10385, AT2G43440, emb2184, EXL2, WRKY15, ASHR2, AT3G44950, LUL3, AT2G33280, AT4G00520, DGS1, LYK3, AT1G01760, AT4G39790,
AT5G27095, AT1G76820, AT5G52490, SLK1, AT3G21900, AT5G26180, AT4G24160, SCPL12, AT1G02890, AT2G03270, LNG2, AT2G43150, AT4G30260, AT5G17380, AT2G15900, AT1G22065, KNAT5, AT4G33640, AT2G04940, PAP21, AT5G06830, AT1G53070, AT2G35080, NOV, AT1G74070,
AT1G30945, AT5G35570, LCD, PME44, AT1G61840, AT1G36150, AT1G08160, AT1G49370, PGSIP8, RTNLB3, TIF3B1, UBP19, ACDO1, AT5G45920, AT2G25964, AT2G37930, AT3G07910, JMT, CYP81D8, GUN4, HB22, MED10A, CLE10, JAC1, PARC6,
BBX16, AT3G28610, AT3G02070, AT5G65470, NADK1, IPT3, AT1G47440, AT2G37580, ECT8, AT1G07710, AT1G53290, AT2G21560, AT5G07030, TAA1, NF-YC5, AT3G59130, AT4G29070, FMO, AT1G48090, AT2G43090, AT2G37840, RALFL33, AT1G17410, TRFL8, AT2G35580,
AT5G27850, AT1G12460, AT1G59710, AT1G74820, AT3G05810, AT4G15860, AT1G80580, AT3G26130, SSL4, AT1G54923, AT1G58122, PTAC13, AT2G20030, AT5G17460, AT2G40360, AT4G04990, AT1G30660, AT4G02340, CSD2, AT5G39535, REM22, UNE9, AT1G80120, AT5G25100, BSK11,
AT1G19110, AT5G03430, RABH1d, AT1G29760, AT4G32460, AT4G10190, GASA2, AGL15, AT3G21710, MAPKKK15, AT1G22110, AT4G28800, NIP5;1, LACS2, SIP1A, AT4G03565, AT5G67490, AT1G28600, SGP1, AUR1, AT5G01070, HLS1, ULP1D, AT1G01350, TED7,
ABCB21, TRX5, AT2G35430, SPL15, AT4G02010, EMB3010, TMAC2, AT1G03920, AT4G36550, AT4G10895, SAG20, ASD1, SPP, SRF6, AT3G04500, AT1G31490, TOE3, AT1G80610, OXS2, AT2G42247, AT4G25370, PERK4, CYP89A7, TCTP, AT2G42425,
SCPL11, AT5G22875, MKK4, AT1G73655, PHOS34, HOS3-1, AT1G55410, GRF12, AT5G35870, AT4G34480, AT5G19890, CYCP3;2, AT1G56385, AT3G19910, WOX10, ILL6, AT3G55690, AT1G29041, CLE14, AT5G66150, AT1G33610, AT1G02570, AT3G61320, AT4G26010, AT1G65486,
BRD4, chx28, SPY, CPN20, AT5G01050, AT3G57070, AT1G10770, AT3G09180, AT5G28776, AT4G08580, AT2G14180, AT3G18880, ATG18G, AT2G38730, BGAL10, AT2G07716, AT5G09711, AT5G59660, AT4G26460, AT5G46010, QWRF7, AT5G23212, AT2G41178, AT1G28390, AT1G18486,
PDF1.5, AT1G47280, AT5G03990, AT1G29140, AGL99, AT1G08280, AT5G35810, AT3G23245, AT5G64910, AT4G20880, AT5G46260, CHLM, DDF1, HAT9, AT5G27440, AT5G04970, AT4G10925, AT5G66631, AT2G43465, AT1G67570, AT1G40470, J11, AT1G73050, AT3G59170, CLC-D,
AT5G08580, AT3G09140, IPT6, AT3G07010, CPK18, NTMC2T5.2, CYP710A2, AUD1, ACD11, AT4G23930, AT1G56190, AT3G06780, AT5G20820, AT4G15755, WRKY30, AT3G49490, AT1G79570, HKL3, AGP6, AT4G14300, AT5G43520, AT5G08450, AT4G13110, AT5G56560, Cpn60alpha2,
AT3G51990, AT4G10370, AT4G08230, AT1G75000, RTFL5, AT1G69910, AT1G34250, AT5G50012, AT1G72460, TPPF, AT4G12050, AT2G30020, ALB1, MIR168b, AT5G01230, CLC-F, AT4G32340, PP2-A10, NP3, LBD11, AT1G69360, DHAR2, AT4G14819, AT1G08410, NET2D,
AT5G04690, AT5G48040, AT3G25720, ACO2, TPI, KNAT7, AT5G07310, SWEETIE, AT1G54680, QUA1, AT1G69590, AT3G21460, AT4G14380, AT4G37700, UBC4, AT4G19070, PWP2, AT1G75295, NUDT18, AT4G31650, HB-7, AT5G40800, AT2G01310, FBH4, AT5G51380,
MAPKKK13, AT5G14860, MPL1, UGT84A4, sks13, BRC1, AGO2, RBE, AT1G66890, AT4G33180, AT2G04360, FLA8, ARA7, HYL1, AT2G23390, OCT1, AT2G35460, AT3G01940, AT2G05830, AT5G51840, AT5G18940, AT5G38830, AT2G29360, AT3G49150, AT1G07580,
AT4G33467, HB23, AT3G08520, LSU1, SEOa, AT1G72810, PLAT3, AT5G03810, HP6, AT1G32250, AT1G21140, CPSF73-II, AT1G55890, AT2G22426, BAG3, AT1G18210, AT2G42290, AT1G02391, ADF5, AT2G41705, WRKY3, AT2G33760, AT2G36300, AT3G48980, AT1G13310,
AT3G61280, AT1G52600, MYB15, AT3G14880, AT1G67760, CNX2, ABCI15, AT2G07420, GGR, AT2G44370, IMS2, AT4G15060, AT3G43270, PLP3a, AT3G15240, AT4G29400, TRX1, AT5G01420, FAB1, AT1G19840, LBD9, XTH4, AT5G02450, AT1G30150, ATGA2OX3,
AT2G42390, ST2A, AT2G10940, SUVH9, LYM1, FCLY, AT1G20770, AT5G20225, NSH4, IMD3, PPa4, TED4, AT3G53940, XIC, AT5G64980, AT3G25490, AT4G04972, CRR7, AT3G27230, AT4G26910, AT1G63080, AT1G59725, AT5G01715, AT5G42210, AT4G21640,
FIO1, AT1G33900, AT1G02550, AT3G13227, WNK4, AT1G78840, MDAR1, ChiC, ADS2, ACR4, AT5G37980, AT1G25472, ZFN3, AT1G52270, MAN7, BAM7, FAR8, AT1G34750, AT4G24030, AT4G08740, UGT84A3, CYP79C1, UMAMIT7, AT5G28040, AT1G68970,
AT1G28350, AT1G68220, AT4G09649, AT5G25930, XTH6, AT4G38780, AT3G01516, AT5G55370, AT3G44380, UPL5, AT1G80290, AT5G51470, AT1G79080, AT1G68680, AT1G78450, AT1G78020, AT4G14100, AT4G17520, AT5G57035, AT1G44940, AT4G00895, AT2G23690, AT3G24850, AT4G27660, AT3G27360,
AT4G14980, AT2G10990, NAC014, ckl4, AT1G11608, ATCHX5, RAD4, AT1G77682, AT3G26470, 2-Cys Prx B, AT5G41920, AT5G40860, AT5G50780, AT5G51500, FH8, AT1G31840, GAUT11, AT4G20920, RP1, ARGAH1, TET6, AT1G69790, AT4G24310, UNE12, AT2G30830,
SLY2, AT5G58570, ESP, RABG3c, AT4G36420, AT3G21945, NFD6, AT1G60150, STL2P, AT4G33660, AT4G29120, AT1G48625, PBP1, AT5G09760, BSK2, PTAC9, AT5G07685, AT1G72230, RL5, AT2G15910, SS4, AT5G65740, AHL18, AT5G01881, SYP121,
AKRP, AT4G29560, CRF3, AT1G72070, AT1G01725, COL3, AT3G05760, AT1G09157, AT2G25430, AGL24, AT5G20260, AT1G71970, NEDD1, AT1G05290, AT4G15120, BLH5, PERK8, AT4G08895, AT4G14342, AT3G49220, ALDH3H1, AT5G38650, AT3G02330, AT3G11690, AT5G15500,
AT4G29735, ABCA5, GSR 1, AT5G01790, TET12, AT1G47380, AT5G58090, AT3G28200, RD21A, AT1G70650, TAF11b, AT2G28053, HON5, MEB1, BZIP61, AT1G51870, AT5G45510, CSLB03, AT1G13670, AT3G17800, AT4G00467, AT5G47860, AT3G59230, NP1, AT3G11450,
AAP8, AT1G75140, SDH7, GRI, BBX8, AT2G41750, TT12, AT3G13880, AT1G26950, AT5G24340, NDT1, AT1G32730, AFR, AT5G65880, AT1G50575, AT1G75290, AT5G25360, FD1, AT4G08151, ACS9, RPSAb, AT2G23210, TSK, AT2G24420, AT4G24652,
AT3G57010, AT1G20370, HBT, APO1, ARF21, AT4G36370, AT4G17310, UGT74F2, ATARCA, AT2G20110, SADHU7-1, AT5G03930, AT4G33040, AT5G19860, ABCG37, AT3G12950, PAB3, MES7, PLR1, SDH2-2, AT3G62810, AGL67, AT5G47060, AT5G24740, AT3G10510,
HDA6, AT4G31760, AT4G18282, VAR3, MKK10, AT2G47310, FRS4, AT5G29577, AT3G18230, AVA-P4, AT1G51090, AT4G13270, AT2G04090, BSL2, EMB3114, AT1G50630, AT5G35405, AT4G19220, AT3G28790, AT5G41140, AT5G51440, GUN1, AT4G04760, REF6, SBP2,
AT3G06440, AT2G25697, AT5G52580, AT1G77750, AT3G19440, ACBP1, AT5G55550, AT3G61410, AT3G13175, FAF3, TCP4, AT5G19480, AT3G52610, AT5G66960, ADG1, AT2G14220, NAC097, AT1G67930, AT2G34835, ALATS, AT1G47770, AT4G34588, AT3G49230, AT1G69470, AT3G59260,
AT1G13640, AT4G18690, ZIFL1, AT1G49640, AT1G66820, AT1G16550, AT1G73860, U6-29, MDAR4, AT5G47940, AT2G19870, AT5G05600, AT5G66810, AT1G49390, AT5G28150, BGAL1, ESL1, AT5G64100, AT1G52390, PIP2B, AT1G67820, REV3, SADHU4-1, MES3, AT2G26695,
AT1G11240, AT5G44000, AT4G17612, AT4G12825, AT5G22310, GDPD4, AT3G44820, AT3G46345, AT3G22968, scpl10, LPPepsilon1, AT5G18310, AT5G65650, sks14, AT4G04745, AT1G20720, AT1G02405, AT1G52800, AT5G27460, CHI, AT5G44540, AT1G44094, AT1G13610, AT5G62910, DL1C,
PDLP7, YUC9, UMAMIT46, AT4G26940, AT5G49138, AT3G21660, AT1G56130, AT4G31875, AT2G46580, RLP32, AT4G03965, AT5G02740, AT1G29640, VSR1, AT1G51410, GYRA, HB32, PUR2, ERF2, KCS20, AT5G54520, BBX30, AT1G51820, MAN2, AT5G52890,
AT2G32750, AT2G01210, AT5G26848, PLP8, GCS1, AT1G29790, AT1G04470, AT3G21570, AT1G75970, AT1G17620, CAF1a, CAT7, AT3G57157, MAM1, CYCD4;2, AT3G48760, UXS1, AT2G27950, AT2G47830, AT1G05805, AT2G30990, CYP93D1, AT1G52130, AT3G60060, SQE2,
AT4G30600, PCK1, AT3G15630, TPR16, AT1G04390, UDG4, AT5G08650, AT4G11310, AT3G13062, NF-YB2, AT1G79190, Plsp2A, PUT2, AT5G28865, AT3G57990, AT5G55060, AT3G52690, AT4G38405, CSLC6, PID2, AT3G61300, AT2G04580, AT5G57060, PID, EXPA5,
MES17, AIR9, AT2G21920, iqd15, AT1G16770, PUB25, emb2738, TDR1, ATCHR12, AT1G18440, ERA1, AT2G27390, AT2G44730, AT3G52710, EIF4B1, AT2G31930, GSTU23, AT4G18460, AT3G58640, HAI3, AT3G28510, RPI2, ABCB20, BPC5, VDAC4,
AT5G11900, AT1G44224, PMT5, AT5G57750, AT3G13910, BZIP25, AT2G36810, AT1G06330, AT5G24010, AT4G38820, AT2G17064, AT2G23672, AT4G35320, AT3G05165, CYCA1;1, DJ1D, AT5G47660, AT3G25030, AT4G08555, ACS7, AT2G44530, YAB3, AT4G39520, GLY2, AT2G34370,
CDC6, ILR2, SYN3, ATSPO11-1, LHB1B2, CNGC16, AT2G37980, AT4G16540, AT4G31620, GH9C2, AT5G61412, AT1G26590, AT1G54575, KT2/3, AT4G08450, AT1G05970, AT1G47389, AT3G59830, TCP1, AT1G49850, AT3G02710, AT5G48500, IAA12, AT3G10530, AT1G55240,
MPK7, PPT2, PIN4, AT3G09630, DRT112, AT4G14930, AT5G18500, AT5G47435, AT2G29654, AT4G29690, PUMP1, AT1G03280, AT2G36815, MLP328, AT3G58470, LHT2, AT3G49310, SCL3, AT1G32290, AT3G10116, AT3G19035, AT4G30940, AT5G05800, AT1G47530, CYP71A20,
AT2G44700, B160, CAP1, AT4G16855, GSTF11, AT5G46600, AT4G32605, AGL19, LTPG2, AT3G61690, OBP3, ALA2, AT1G62301, AT3G20015, AT1G33670, AT1G76728, AT2G21040, EDA34, FC2, AT1G12990, ERD1, NTL, LCR69, AT1G52100, AT5G23760,
AT4G02940, PSK4, Y14, AT1G43900, AT3G31395, AT5G51950, TIP2;2, SPPL5, LHCB2.2, AT1G18680, SPX4, OCT6, AT5G11580, NIT4, FtsHi1, AT1G55770, CYP96A5, BEL1, RPN8A, MES9, TBL16, AT1G10160, AT1G67800, AIR12, IRX14,
AT3G08505, AT1G32780, AT3G23300, AT1G07795, SPA2, PELPK2, AT5G24430, AT3G59680, AT3G14560, AT1G19380, AT1G62870, AT5G66770, CUL2, AT3G47490, PTAC17, AT1G30935, AT5G56865, AT5G53110, DEAR3, AT4G03816, AT1G30700, AT4G21520, ABCA2, AGP1, AT4G20760,
AT4G38552, AFP1, EMB2757, AT5G61800, AT2G32520, AT3G11110, AT5G13810, ECA2, COR413-PM1, AT1G54920, AT3G21680, AT2G44070, AT2G22420, AT1G01448, AT4G25635, COBL7, AT2G43580, AT3G02030, TRM34, AT2G04190, AT3G46360, AT4G22090, LRP1, AT3G52955, PIN1,
AT3G54630, AT2G41445, A/N-InvF, AT3G20990, CDT1, AT1G03070, AT1G31310, AT4G14090, TTN5, AT3G02640, RUP2, WES1, RKP, INT3, AT4G16040, AT5G06060, BIN4, AT3G02700, AT1G77250, RAD51D, AT1G26250, UGT71B5, AT2G17705, AT3G12450, iqd8,
AT5G18990, AT1G51030, AT2G23450, RAD52-2, CYP78A8, AT4G12735, RECQ4A, AT4G36925, AT3G12840, AT4G38932, AT3G22121, GH9B1, PLL5, AT1G08050, AT2G14846, LCR62, AT2G46230, AT1G26771, 5PTASE13, AT5G42470, AT3G55550, AT3G03240, AT5G10060, SWI3B, LYM3,
IBH1, AT1G32910, AT4G40065, AT1G34040, AT5G49120, AT3G21530, SUC2, AT2G18721, AT1G75960, AT5G43690, AT3G11120, AT1G05135, AT3G12710, EMS1, AT2G46640, GATL5, AT2G03822, AT1G33450, AT3G57000, AT3G13594, AT5G65207, AT5G15340, AT4G21650, EMB975, AT4G20390,
AT3G51320, AT3G28580, AT4G04460, AT3G11165, AT3G49130, RING, AT1G35780, HBP5, CYP705A1, AT4G16695, HCEF1, AT1G17310, ATBCAT-5, AT5G14720, LBD39, AT1G55140, ZFN2, AT3G03140, AT2G44250, AT1G76670, AT4G11190, AT3G02590, AT1G16950, AT5G42440, AT2G23780,
PLDDELTA, GEK1, AT4G37420, AT4G32030, GSTU20, AT5G47530, AT5G20950, EXPA8, AT5G50000, EMB1144, AT3G04140, ENODL6, AT1G53440, EMB1467, ACHT3, DFB, AT1G20925, AT3G57830, AT5G61050, AT1G26290, AT1G19290, AT1G35290, VIP2, AT5G48790, AT5G03560,
AT1G57650, AT4G09630, AT1G19230, AT2G33220, WRKY49, MPK4, AT2G34020, AT4G19180, AT1G80640, PTF1, MENG, AT5G64541, AT3G12390, AT3G28330, AT1G71950, AT5G28295, NEF1, RIC3, AT2G32150, TTN1, AT3G01520, CB5-D, BCA5, AT1G05740, XPO1A,
HSK, IAA5, NAC019, AT5G24000, AT4G23530, AT5G65570, TOZ, AT1G12423, NCS1, ACLA-1, GLIP6, AT1G11100, AT2G34510, AT4G10465, AT3G59270, AT3G07480, AT3G61560, AT5G41330, CRF2, MYB64, AT4G34600, HCA2, AT2G11910, PMAT2, AT4G34750,
AT1G74400, HB6, DL1B, ALC, AT4G26870, IQD31, AT3G49200, TMT2, AKR2B, ETC1, CLV1, CYP71B13, AT3G02280, PK1, CUL4, OCT5, AT4G22380, GDH2, GBF6, AT2G19802, AT3G56370, EMB175, RPL23AA, AT3G17460, sks11,
YUC2, AT2G20740, AT1G23160, NUB1, AT3G30335, TRM10, AT4G26365, AT1G55964, SARD1, MKK7, AT5G10946, ALE2, XPL1, AT1G28690, Rap2.6L, AT5G08010, AT5G08535, AT1G73970, AT2G33730, AT4G15940, AT1G32970, AT4G34960, GATL2, CYP78A5, AT2G44210,
BSK6, AT5G22430, MES16, BXL3, AT1G23970, AT1G20670, AT1G16480, AT5G05795, CP5, DER2.2, PIRL3, PHT4;3, AT3G13340, AT3G15010, AT1G78210, AT1G71530, AT1G16810, ACS11, AT4G15890, SMC5, ABCI19, UBP7, AT2G05980, AT3G08030, AT5G46120,
TRX-M4, AT2G25790, AT5G02050, RGF1, AT1G23530, UAP56a, AT3G49630, Phox4, UPB1, DRT100, PUB22, AT1G09920, TERT, SHW1, AT5G23390, TBL2, AT3G47890, AT5G64552, AT5G38690, AT1G65020, AT5G66560, AT3G27770, SYP111, LEC2, AT1G16225,
AT1G24210, TET4, AT3G19920, AT4G39830, ROC1, TAR1, MIR864, AT4G36945, AT2G42320, AT1G51823, AT3G45540, AT3G10310, HS1, AT5G66985, AT5G53050, AT1G24147, AT5G42220, PTAC6, AT1G67865, AT3G03930, TMT3, AT5G18470, ARC5, AT5G48020, AT5G21050,
EMB1444, AT5G41401, EHD2, AT4G18520, ABCB23, MAP70-1, AT4G02220, MBF1A, BGLU25, LFR, AT5G61550, WRKY14, AT3G49725, PP2-B1, AT5G24580, AT2G24945, AT5G25950, AT2G18150, POM1, AT4G26675, Mfl1, AT3G18310, SMT3, AT1G69430, HESO1,
CTF2B, AT3G26110, AIP2, AT4G21820, SRF4, SRO5, AT5G63390, AT5G47570, ULT2, RPS10B, PMT6, SPD1, AT1G66180, AT4G01280, AT4G27340, AT1G49900, AT1G30820, AT5G44582, AT5G38720, AT5G16610, AT5G51110, AT5G20870, SPL12, AT1G32760, AT4G09060,
CRF10, AT5G42850, AT5G20160, AT1G49920, AT3G28780, AT5G47420, AT4G10390, EXO70H4, VND1, AT5G07340, RBOHA, GPX4, AT4G39780, AT5G42200, GolS1, AT2G05435, AT4G15040, SYTB, GSTU4, UGT71C4, WIH3, WAG1, AT1G08400, AT1G29100, AT4G28230,
AT3G21020, SQP2, AT3G57780, CKX5, DSPTP1, AT1G76050, AT3G18215, p24delta5, PUM10, AT4G11810, KMS1, AT5G46200, AT4G08949, AT5G05280, AHP5, AT1G62130, AT4G17587, AT3G23760, EMB1895, GLK2, AT2G47115, MYB120, AT3G09000, CSN6B, AT2G34840,
AUG1, AT3G57370, AT1G25275, CBL3, AT1G05650, AT3G17715, AT2G33320, AT5G06590, GID1B, RALFL22, AT2G39710, CYSB, AT4G00670, AT1G12440, AT5G49700, AT4G28703, AT5G48760, HEN1, AT4G39404, AT1G55390, NAC004, AT5G43120, CPL3, AT5G35615, CHR17,
AT1G07728, AT3G48790, AT1G33020, PLP6, RALFL25, AT1G58590, RLP51, AT4G34910, AT2G28330, AT5G24040, EMB2771, MAB1, POR C, AT4G02180, PDIL5-2, AT1G54890, AT2G15300, AT5G06810, AVP1, RAPTOR2, CRK33, AT1G11930, AT2G20100, AT4G38340, AT2G45403,
CRK27, AT4G29090, AT3G52105, CYT1, AT5G60190, EXPA13, AT3G01850, AT3G53960, AT5G54365, AT3G18410, TLP-3, AT2G42450, AT3G20300, GAD3, AT3G15700, MYB22, CUE1, AT5G06480, BXL2, AT3G02750, PIS2, AT4G03566, AT3G56880, ATAF1, RXW8,
AGC1.7, AT5G45000, AT4G07950, AT3G58520, AT5G02650, AT4G17010, PAB7, PGM, AT4G05260, ILL5, AT1G74770, ABF3, BR6OX2, AT2G46140, AT4G33900, AT3G26140, AT1G48590, CXE13, AT2G24700, Hop1, AT1G33760, AT4G25386, AT2G42050, BRU6, RAD23C,
ATR2, AT1G18382, AT4G22810, CHX16, AT3G24640
